Organism: Rattus norvegicus
Source: Rat Genome Database disease ontology annotations
Evidence codes: ISO sequence orthology

Genes annotated directly (3):
- Ap3b1 (adaptor related protein complex 3 subunit beta 1): ISO from OMIA PMID:1013155
- Cpt2 (carnitine palmitoyltransferase 2): ISO from ClinVar PMID:10090476
- Elane (elastase, neutrophil expressed): ISO from CTD; ISO from OMIM; ISO from ClinVar PMID:10581030; 1 more

Disease: cyclic hematopoiesis
A rare disease characterized by regular 21-day cyclic fluctuations in the number of blood neutrophils, monocytes, eosinophils, lymphocytes, platelets, and reticulocytes. The recurrent severe neutropenia causes patients to experience periodic symptoms of fever, malaise, mucosal ulcers, and, rarely, life-threatening infections. (OMIM)
Identifier: DOID:5339
Synonyms: cyclic agranulocytosis; cyclical neutropenia; cyclic leucopenia; cyclic neutropenia; periodic neutropenia
Parent terms: is a neutropenia
